Organism: Mus musculus
Source: miEAA, GO Annotations indirect mature

microRNAs (9):
- mmu-miR-3106-5p
- mmu-miR-546
- mmu-miR-200a-3p
- mmu-miR-324-3p
- mmu-miR-5113
- mmu-miR-3089-5p
- mmu-miR-141-3p
- mmu-miR-1195
- mmu-miR-24-3p

microRNA set: diphthine methylesterase activity (GO:0061685)
